blood group, mn
Homo sapiens, GenCC gene-disease validity submissions

Identifier: MONDO:0020616

Genes (1):
- GYPA (glycophorin A (MNS blood group)): limited (autosomal dominant, PanelApp Australia)
